Glandirana rugosa: curated Gene Ontology annotations
Source: UniProt-GOA
Evidence codes: IEP expression pattern; ISA sequence alignment; ISS sequence or structural similarity; NAS non-traceable author statement

cytoplasm (cellular component, GO:0005737)
- WT1 -KTS isoform (C2H2-type domain-containing protein): located in, ISA PMID:16219985
- WT1 +KTS isoform (Wilms tumor protein homolog): located in, ISA PMID:16219985

extracellular exosome (cellular component, GO:0070062)
- Fgf9 (Fibroblast growth factor): located in, ISA PMID:16219985

extracellular region (cellular component, GO:0005576)
- Fgf9: located in, ISA PMID:16219985

mitochondrial inner membrane (cellular component, GO:0005743)
- mt-cyb (Cytochrome b): located in, ISS

nuclear speck (cellular component, GO:0016607)
- WT1 -KTS isoform: located in, ISA PMID:16219985
- WT1 +KTS isoform: located in, ISA PMID:16219985

nucleoplasm (cellular component, GO:0005654)
- WT1 -KTS isoform: located in, ISA PMID:16219985
- WT1 +KTS isoform: located in, ISA PMID:16219985

nucleus (cellular component, GO:0005634)
- WT1 -KTS isoform: located in, ISA PMID:16219985
- WT1 +KTS isoform: located in, ISA PMID:16219985

peroxisomal matrix (cellular component, GO:0005782)
- cat (Catalase): located in, ISS

RNA splicing (biological process, GO:0008380)
- WT1 -KTS isoform: involved in, ISA PMID:16219985
- WT1 +KTS isoform: involved in, ISA PMID:16219985

Sertoli cell development (biological process, GO:0060009)
- WT1 -KTS isoform: involved in, ISA PMID:16219985
- WT1 +KTS isoform: involved in, ISA PMID:16219985

adrenal cortex formation (biological process, GO:0035802)
- WT1 -KTS isoform: involved in, ISA PMID:16219985
- WT1 +KTS isoform: involved in, ISA PMID:16219985

adrenal gland development (biological process, GO:0030325)
- WT1 -KTS isoform: involved in, ISA PMID:16219985
- WT1 +KTS isoform: involved in, ISA PMID:16219985

angiogenesis (biological process, GO:0001525)
- Fgf9: involved in, ISA PMID:16219985

apoptotic process (biological process, GO:0006915)
- WT1 -KTS isoform: involved in, ISA PMID:16219985
- WT1 +KTS isoform: involved in, ISA PMID:16219985

branching involved in ureteric bud morphogenesis (biological process, GO:0001658)
- WT1 -KTS isoform: involved in, ISA PMID:16219985
- WT1 +KTS isoform: involved in, ISA PMID:16219985

camera-type eye development (biological process, GO:0043010)
- WT1 -KTS isoform: involved in, ISA PMID:16219985
- WT1 +KTS isoform: involved in, ISA PMID:16219985

cardiac muscle cell fate commitment (biological process, GO:0060923)
- WT1 -KTS isoform: involved in, ISA PMID:16219985
- WT1 +KTS isoform: involved in, ISA PMID:16219985

cell-cell signaling (biological process, GO:0007267)
- Fgf9: involved in, ISA PMID:16219985

cellular response to cAMP (biological process, GO:0071320)
- WT1 -KTS isoform: involved in, ISA PMID:16219985
- WT1 +KTS isoform: involved in, ISA PMID:16219985

cellular response to gonadotropin stimulus (biological process, GO:0071371)
- WT1 -KTS isoform: involved in, ISA PMID:16219985
- WT1 +KTS isoform: involved in, ISA PMID:16219985

chondrocyte differentiation (biological process, GO:0002062)
- Fgf9: involved in, ISA PMID:16219985

diaphragm development (biological process, GO:0060539)
- WT1 -KTS isoform: involved in, ISA PMID:16219985
- WT1 +KTS isoform: involved in, ISA PMID:16219985

dorsal spinal cord interneuron anterior axon guidance (biological process, GO:0097380)
- lhx9 (LIM/homeobox protein Lhx9): involved in, ISS

embryonic digestive tract development (biological process, GO:0048566)
- Fgf9: involved in, ISA PMID:16219985

embryonic limb morphogenesis (biological process, GO:0030326)
- Fgf9: involved in, ISA PMID:16219985

embryonic skeletal system development (biological process, GO:0048706)
- Fgf9: involved in, ISA PMID:16219985

epithelial cell differentiation (biological process, GO:0030855)
- WT1 -KTS isoform: involved in, ISA PMID:16219985
- WT1 +KTS isoform: involved in, ISA PMID:16219985

eye development (biological process, GO:0001654)
- Fgf9: involved in, ISA PMID:16219985

female gonad development (biological process, GO:0008585)
- Q6L706 (aromatase): involved in, NAS PMID:16219985

fibroblast growth factor receptor signaling pathway (biological process, GO:0008543)
- Fgf9: involved in, ISA PMID:16219985

flagellated sperm motility (biological process, GO:0030317)
- WT1 -KTS isoform: involved in, ISA PMID:16219985
- WT1 +KTS isoform: involved in, ISA PMID:16219985

germ cell development (biological process, GO:0007281)
- WT1 -KTS isoform: involved in, ISA PMID:16219985
- WT1 +KTS isoform: involved in, ISA PMID:16219985

glomerular basement membrane development (biological process, GO:0032836)
- WT1 -KTS isoform: involved in, ISA PMID:16219985
- WT1 +KTS isoform: involved in, ISA PMID:16219985

glomerulus development (biological process, GO:0032835)
- WT1 -KTS isoform: involved in, ISA PMID:16219985
- WT1 +KTS isoform: involved in, ISA PMID:16219985

gonad development (biological process, GO:0008406)
- WT1 -KTS isoform: involved in, IEP PMID:16219985; involved in, ISA PMID:16219985
- WT1 +KTS isoform: involved in, IEP PMID:16219985; involved in, ISA PMID:16219985

heart development (biological process, GO:0007507)
- WT1 -KTS isoform: involved in, ISA PMID:16219985
- WT1 +KTS isoform: involved in, ISA PMID:16219985

inner ear morphogenesis (biological process, GO:0042472)
- Fgf9: involved in, ISA PMID:16219985

kidney development (biological process, GO:0001822)
- WT1 -KTS isoform: involved in, ISA PMID:16219985
- WT1 +KTS isoform: involved in, ISA PMID:16219985

lung development (biological process, GO:0030324)
- Fgf9: involved in, ISA PMID:16219985

lung-associated mesenchyme development (biological process, GO:0060484)
- Fgf9: involved in, ISA PMID:16219985

male genitalia development (biological process, GO:0030539)
- WT1 -KTS isoform: involved in, ISA PMID:16219985
- WT1 +KTS isoform: involved in, ISA PMID:16219985

male gonad development (biological process, GO:0008584)
- Dmrt1 (DM domain-containing protein): involved in, NAS PMID:16219985
- Fgf9: involved in, ISA PMID:16219985
- WT1 -KTS isoform: involved in, ISA PMID:16219985
- WT1 +KTS isoform: involved in, ISA PMID:16219985

male sex determination (biological process, GO:0030238)
- Fgf9: involved in, ISA PMID:16219985

mesenchymal to epithelial transition (biological process, GO:0060231)
- WT1 -KTS isoform: involved in, ISA PMID:16219985
- WT1 +KTS isoform: involved in, ISA PMID:16219985

mesonephros development (biological process, GO:0001823)
- WT1 -KTS isoform: involved in, ISA PMID:16219985
- WT1 +KTS isoform: involved in, ISA PMID:16219985

metanephric S-shaped body morphogenesis (biological process, GO:0072284)
- WT1 -KTS isoform: involved in, ISA PMID:16219985
- WT1 +KTS isoform: involved in, ISA PMID:16219985

metanephric comma-shaped body morphogenesis (biological process, GO:0072278)
- WT1 -KTS isoform: involved in, ISA PMID:16219985
- WT1 +KTS isoform: involved in, ISA PMID:16219985

metanephric epithelium development (biological process, GO:0072207)
- WT1 -KTS isoform: involved in, ISA PMID:16219985
- WT1 +KTS isoform: involved in, ISA PMID:16219985

metanephric mesenchyme development (biological process, GO:0072075)
- WT1 -KTS isoform: involved in, ISA PMID:16219985
- WT1 +KTS isoform: involved in, ISA PMID:16219985

metanephros development (biological process, GO:0001656)
- WT1 -KTS isoform: involved in, ISA PMID:16219985
- WT1 +KTS isoform: involved in, ISA PMID:16219985

negative regulation of DNA-templated transcription (biological process, GO:0045892)
- lhx9: involved in, ISS
- WT1 -KTS isoform: involved in, ISA PMID:16219985
- WT1 +KTS isoform: involved in, ISA PMID:16219985

negative regulation of Wnt signaling pathway (biological process, GO:0030178)
- Fgf9: involved in, ISA PMID:16219985

negative regulation of apoptotic process (biological process, GO:0043066)
- WT1 -KTS isoform: involved in, ISA PMID:16219985
- WT1 +KTS isoform: involved in, ISA PMID:16219985

negative regulation of cell growth (biological process, GO:0030308)
- WT1 -KTS isoform: involved in, ISA PMID:16219985
- WT1 +KTS isoform: involved in, ISA PMID:16219985

negative regulation of cell population proliferation (biological process, GO:0008285)
- WT1 -KTS isoform: involved in, ISA PMID:16219985
- WT1 +KTS isoform: involved in, ISA PMID:16219985

negative regulation of female gonad development (biological process, GO:2000195)
- WT1 -KTS isoform: involved in, ISA PMID:16219985
- WT1 +KTS isoform: involved in, ISA PMID:16219985

negative regulation of mesenchymal cell apoptotic process involved in metanephros development (biological process, GO:1900212)
- WT1 -KTS isoform: involved in, ISA PMID:16219985
- WT1 +KTS isoform: involved in, ISA PMID:16219985

negative regulation of metanephric glomerular mesangial cell proliferation (biological process, GO:0072302)
- WT1 -KTS isoform: involved in, ISA PMID:16219985
- WT1 +KTS isoform: involved in, ISA PMID:16219985

negative regulation of transcription by RNA polymerase II (biological process, GO:0000122)
- Fgf9: involved in, ISA PMID:16219985
- WT1 -KTS isoform: involved in, ISA PMID:16219985
- WT1 +KTS isoform: involved in, ISA PMID:16219985

osteoblast differentiation (biological process, GO:0001649)
- Fgf9: involved in, ISA PMID:16219985

podocyte development (biological process, GO:0072015)
- WT1 -KTS isoform: involved in, ISA PMID:16219985
- WT1 +KTS isoform: involved in, ISA PMID:16219985

podocyte differentiation (biological process, GO:0072112)
- WT1 -KTS isoform: involved in, ISA PMID:16219985
- WT1 +KTS isoform: involved in, ISA PMID:16219985

positive regulation of DNA-templated transcription (biological process, GO:0045893)
- WT1 -KTS isoform: NOT involved in, ISA PMID:16219985; involved in, ISA PMID:16219985
- WT1 +KTS isoform: involved in, ISA PMID:16219985; NOT involved in, ISA PMID:16219985

positive regulation of activin receptor signaling pathway (biological process, GO:0032927)
- Fgf9: involved in, ISA PMID:16219985

positive regulation of canonical Wnt signaling pathway (biological process, GO:0090263)
- Fgf9: involved in, ISA PMID:16219985

positive regulation of cardiac muscle cell proliferation (biological process, GO:0060045)
- Fgf9: involved in, ISA PMID:16219985

positive regulation of cell population proliferation (biological process, GO:0008284)
- Fgf9: involved in, ISA PMID:16219985

positive regulation of epithelial cell proliferation (biological process, GO:0050679)
- Fgf9: involved in, ISA PMID:16219985

positive regulation of gene expression (biological process, GO:0010628)
- Fgf9: involved in, ISA PMID:16219985

positive regulation of heart growth (biological process, GO:0060421)
- WT1 -KTS isoform: involved in, ISA PMID:16219985
- WT1 +KTS isoform: involved in, ISA PMID:16219985

positive regulation of male gonad development (biological process, GO:2000020)
- WT1 -KTS isoform: involved in, ISA PMID:16219985
- WT1 +KTS isoform: involved in, ISA PMID:16219985

positive regulation of mesenchymal cell proliferation (biological process, GO:0002053)
- Fgf9: involved in, ISA PMID:16219985

positive regulation of metanephric ureteric bud development (biological process, GO:2001076)
- WT1 -KTS isoform: involved in, ISA PMID:16219985
- WT1 +KTS isoform: involved in, ISA PMID:16219985

positive regulation of smoothened signaling pathway (biological process, GO:0045880)
- Fgf9: involved in, ISA PMID:16219985

positive regulation of transcription by RNA polymerase II (biological process, GO:0045944)
- WT1 -KTS isoform: involved in, ISA PMID:16219985
- WT1 +KTS isoform: involved in, ISA PMID:16219985

positive regulation of vascular endothelial growth factor receptor signaling pathway (biological process, GO:0030949)
- Fgf9: involved in, ISA PMID:16219985

posterior mesonephric tubule development (biological process, GO:0072166)
- WT1 -KTS isoform: involved in, ISA PMID:16219985
- WT1 +KTS isoform: involved in, ISA PMID:16219985

protein import into nucleus (biological process, GO:0006606)
- Fgf9: involved in, ISA PMID:16219985

regulation of DNA-templated transcription (biological process, GO:0006355)
- WT1 -KTS isoform: involved in, ISA PMID:16219985
- WT1 +KTS isoform: involved in, ISA PMID:16219985

regulation of animal organ formation (biological process, GO:0003156)
- WT1 -KTS isoform: involved in, ISA PMID:16219985
- WT1 +KTS isoform: involved in, ISA PMID:16219985

regulation of gene expression (biological process, GO:0010468)
- WT1 -KTS isoform: involved in, ISA PMID:16219985
- WT1 +KTS isoform: involved in, ISA PMID:16219985

regulation of timing of cell differentiation (biological process, GO:0048505)
- Fgf9: involved in, ISA PMID:16219985

regulation of transcription by RNA polymerase II (biological process, GO:0006357)
- WT1 -KTS isoform: involved in, ISA PMID:16219985
- WT1 +KTS isoform: involved in, ISA PMID:16219985

seminiferous tubule development (biological process, GO:0072520)
- WT1 -KTS isoform: involved in, ISA PMID:16219985
- WT1 +KTS isoform: involved in, ISA PMID:16219985

sex determination (biological process, GO:0007530)
- WT1 -KTS isoform: involved in, ISA PMID:16219985
- WT1 +KTS isoform: involved in, ISA PMID:16219985

single fertilization (biological process, GO:0007338)
- WT1 -KTS isoform: involved in, ISA PMID:16219985
- WT1 +KTS isoform: involved in, ISA PMID:16219985

spermatogenesis (biological process, GO:0007283)
- WT1 -KTS isoform: involved in, ISA PMID:16219985
- WT1 +KTS isoform: involved in, ISA PMID:16219985

substantia nigra development (biological process, GO:0021762)
- Fgf9: involved in, ISA PMID:16219985

thorax and anterior abdomen determination (biological process, GO:0007356)
- WT1 -KTS isoform: involved in, ISA PMID:16219985
- WT1 +KTS isoform: involved in, ISA PMID:16219985

tissue development (biological process, GO:0009888)
- WT1 -KTS isoform: involved in, ISA PMID:16219985
- WT1 +KTS isoform: involved in, ISA PMID:16219985

transcription by RNA polymerase II (biological process, GO:0006366)
- WT1 -KTS isoform: involved in, ISA PMID:16219985
- WT1 +KTS isoform: involved in, ISA PMID:16219985

ureteric bud development (biological process, GO:0001657)
- WT1 -KTS isoform: involved in, ISA PMID:16219985
- WT1 +KTS isoform: involved in, ISA PMID:16219985

vasculogenesis (biological process, GO:0001570)
- WT1 -KTS isoform: involved in, ISA PMID:16219985
- WT1 +KTS isoform: involved in, ISA PMID:16219985

visceral serous pericardium development (biological process, GO:0061032)
- WT1 -KTS isoform: involved in, ISA PMID:16219985
- WT1 +KTS isoform: involved in, ISA PMID:16219985

C2H2 zinc finger domain binding (molecular function, GO:0070742)
- WT1 -KTS isoform: enables, ISA PMID:16219985
- WT1 +KTS isoform: enables, ISA PMID:16219985

DNA-binding transcription activator activity, RNA polymerase II-specific (molecular function, GO:0001228)
- WT1 -KTS isoform: enables, ISA PMID:16219985
- WT1 +KTS isoform: enables, ISA PMID:16219985

DNA-binding transcription factor activity (molecular function, GO:0003700)
- WT1 -KTS isoform: enables, ISA PMID:16219985
- WT1 +KTS isoform: enables, ISA PMID:16219985

RNA binding (molecular function, GO:0003723)
- WT1 -KTS isoform: enables, ISA PMID:16219985
- WT1 +KTS isoform: enables, ISA PMID:16219985

double-stranded DNA binding (molecular function, GO:0003690)
- WT1 -KTS isoform: enables, ISA PMID:16219985
- WT1 +KTS isoform: enables, ISA PMID:16219985

double-stranded methylated DNA binding (molecular function, GO:0010385)
- WT1 -KTS isoform: enables, ISS PMID:16219985
- WT1 +KTS isoform: enables, ISS PMID:16219985

hemi-methylated DNA-binding (molecular function, GO:0044729)
- WT1 -KTS isoform: enables, ISS PMID:16219985
- WT1 +KTS isoform: enables, ISS PMID:16219985

sequence-specific DNA binding (molecular function, GO:0043565)
- WT1 -KTS isoform: enables, ISA PMID:16219985
- WT1 +KTS isoform: enables, ISA PMID:16219985

transcription cis-regulatory region binding (molecular function, GO:0000976)
- WT1 -KTS isoform: enables, ISA PMID:16219985
- WT1 +KTS isoform: enables, ISA PMID:16219985

zinc ion binding (molecular function, GO:0008270)
- WT1 -KTS isoform: enables, ISA PMID:16219985
- WT1 +KTS isoform: enables, ISA PMID:16219985
